neurotransmitter receptor transport to postsynaptic membrane
Homo sapiens, SynGO expert annotations, shown on human orthologs

Identifier: GO:0098969
Parent terms: under neurotransmitter receptor transport to plasma membrane

Genes annotated directly (5):
- CLSTN1 (calsyntenin 1): (Intact tissue, Cultured neurons, Genetic transformation, Antibody, Confocal, Whole-cell patch clamp, Field recordings, Western blot) PMID 24966372
- MAPK10 (mitogen-activated protein kinase 10): (Cultured neurons, RNAi / shRNA, Over-expression, Antagonist / agonist, Confocal) PMID 23838184
- MYLK (myosin light chain kinase): (Cultured neurons, Intact tissue, Antibody, Confocal, Whole-cell patch clamp) PMID 26330558
- RAB8A (RAB8A, member RAS oncogene family): (Intact tissue, Cultured neurons, Over-expression, Confocal, Whole-cell patch clamp) PMID 15297461
- SACM1L (SAC1 like phosphatidylinositide phosphatase): (Cultured neurons, Non-neuronal tissue, RNAi / shRNA, Over-expression, Antagonist / agonist, Antibody, Confocal, Western blot, Protein-protein interaction) PMID 23838184
